Organism: Homo sapiens
Source: miEAA, miRTarBase mature

microRNAs (1):
hsa-miR-1-3p

microRNA set: RCOR2
